Transcription factor: ZNF784 (zinc finger protein 784)
Species: Homo sapiens
Database: ChEA3 tissue library, pancreas
Content: genes co-expressed with the factor in samples of this tissue

Co-expressed genes (300):
KMT5C, ANAPC2, ZNF444, DHX34, STK11IP, KMT2B, HGS, IRF3, PPP1R16A, MED25, GLI4, SIX5, MROH1, ZFTRAF1, TBC1D17, UBALD1, RAB40C, DGKQ, ENGASE, HDAC10, DDX51, MIGA2, ZNF517, SH2B1, CENPT,
TMEM259, PICK1, CCDC9, ZNF579, PRKD2, DCAF15, SPPL2B, FAAP100, LRRC14, FASTK, CAPN10, LZTS2, DENND6B, LCAT, PNKP, DUS1L, SHARPIN, ATG4B, CC2D1A, C1orf159, UCKL1, BRAT1, BICRA, SELENOO, PTOV1,
CLASRP, SLC8B1, TRABD, SNRNP70, ZBTB48, FZR1, TEPSIN, ARRDC1, INTS11, PRR12, LMTK3, RHOT2, ZGPAT, ADCK5, ZNF282, RNF31, LIME1, TMEM86B, MTA1, COQ8B, HSF1, KAT2A, INPP5E, PIGQ, RFNG,
RHPN1, PCED1A, BRF1, KIFC2, RABEP2, XRCC3, PACS2, ARHGAP33, POLRMT, AGAP3, IDUA, ZNF205, SLC26A6, CEP131, GRK2, PLEKHH3, PPP1R12C, TELO2, MAP2K7, TSNARE1, TRMT2A, INF2, MIER2, REXO1, CPSF1,
DRD4, STK25, MBD3, ELMO3, DGAT1, DENND4B, ARHGEF16, TSC2, ARFGAP1, SIRT7, PPIL2, PIDD1, PLXNB1, MZF1, AC009237.8, DOCK6, ZNF865, SPRN, ARHGAP39, WDR24, SLC23A3, SH3GL1P3, VPS28, SLC75A1, SF3A2,
RP13-608F4.5, BTBD2, SHROOM1, TRIM11, SPATA20, GSDMD, HEXD, FIZ1, RECQL5, ZNF316, STAG3L1, FBXL19, D2HGDH, SNAPC4, SAP25, ADAT3, MAP3K11, CACTIN, SLC4A3, CDK18, SSH3, CIAO3, SCRIB, ZNF707, FHIP2B,
FBXL6, CDK10, RP11-274B21.3, RHBDF2, OGFR, SAMD10, MAPK8IP3, FAM156B, TBC1D10B, PARP10, LRFN4, ANO8, FAAH, MIB2, ENKD1, PROSER3, IL17RC, WBP1, EXD3, LRSAM1, EDC4, TAFAZZIN, PRR5, ZNF513, TMEM44,
CTDSP1, WASH2P, CDK3, PDLIM7, CLCN7, CNKSR1, KLHL17, XYLT2, TRMT61A, AC093838.4, NELFA, E4F1, ZMIZ2, EML3, TPRN, PRSS22, RABL6, TSEN54, MICALL2, POLL, SLC26A1, TUBGCP6, STK11, SIRT6, ZNF653,
NOXA1, ZNF335, WASH6P, RFX1, ZDHHC8, TOP3B, ALDH16A1, SIN3B, P2RY11, TCIRG1, NDOR1, PLEKHN1, PHKG2, CEP170B, CICP14, ACBD4, TEAD3, XAB2, CDH24, CYTH2, RTEL1-TNFRSF6B, ANGPTL8, RDH13, DTX2P1, CCDC142,
FHOD1, EPN1, ATAD3B, MED24, SCAF1, TRAF4, ATP13A1, TRAF2, TMC4, ABCC10, INO80B, TRPM4, TONSL, SLC12A9, WASH7P, CLK2, ADAMTS13, WDR90, CDC42BPG, INPPL1, RGL2, LPIN3, CAPN15, SH3GLB2, TMUB1,
FCSK, ZNF692, MRI1, SPDYE3, GATD1, LMF2, CABIN1, USP21, TNFRSF25, ANKRD13D, LENG8, NUTM2G, LLNLF-173C4.1, ERF, ZFP41, TUT1, CARD10, PHYKPL, TOP6BL, ZNF526, SCAMP4, RP11-680G24.4, THBS3, RP11-793H13.10, PPP1R13L,
ZACN, OPLAH, SYMPK, APBA3, MAN2C1, DPH7, WASHC1, SRC, EME2, RP4-583P15.15, SLC25A29, JMJD7-PLA2G4B, PILRB, LRRC56, TBCD, SCRN2, MED15, AP1G2, GRAMD1A, PLXNB2, TMEM198B, MIIP, SPDYE10, FBF1, SBF1
